Transcription factor: NR5A2 (nuclear receptor subfamily 5 group A member 2)
Species: Homo sapiens
Database: ChEA3, ARCHS4 co-expression library
Content: the 300 genes whose expression follows the factor's most closely across public RNA-seq samples

Co-expressed genes (300):
CPA2, REG1A, SPINK1, REG1B, CFTR, PNLIPRP1, GP2, ANXA4, PRSS2, FAM3B, CTRB1, PLA2G1B, CLPS, CTRC, ERP27, CPB1, SERPINI2, PNLIP, PRSS1, CELA3A, CTRB2, CELA3B, REG3A, HSD17B2, PRSS3P2,
SLC4A4, SLC15A1, AQP12B, RBPJL, SLC17A4, REG3G, SLC39A5, CEL, IL22RA1, CPA1, CELA2A, MRO, DNAJC22, CYP3A5, BCL2L15, SLC47A1, GCNT3, KLK1, GATM, HNF4A, PRSS3, AADAC, GSTA1, HSD11B1, SYCN,
ANKS4B, PNLIPRP2, DHCR24, SERPINA3, OLFM4, CTRL, PBLD, AKR7A3, CA5A, A1CF, SERPINA4, AQP12A, SERPINA10, OCLN, GIPC2, FGL1, SLC3A1, FAM221A, STAP2, NR1H4, U2AF2, PRSS3P1, C6, SLC27A5, TLCD2,
NCMAP, TSPAN8, GGT6, MS4A10, LGALS2, ATXN7L3, TMED6, CUZD1, HNF4G, MOGAT3, CFI, MTTP, MANSC1, KLB, NPFFR1, ZBTB8B, MARVELD3, SLC7A9, AMY2A, ATP10B, PPP1R9B, ABCC6, TSLIG3C, AP4S1, MPV17L,
SLC2A2, TCF23, HCAR1, AMY2B, ZNF713, PLS1, CNKSR3, SLC51A, RBP1, ZNF556, DPEP1, EPB41L4B, CYB5A, ARHGEF2, CELA2B, ZNF793, GNMT, TMED11P, MEP1A, CELP, CCL16, NMNAT1, GBA3, ONECUT1, ADH1C,
TMEM192, PKM, TMEM266, PLIN5, SLC52A1, LRRC19, NR1I2, GTF2IRD2, RAB35, FMO5, PRRC2A, CDH17, NELFB, GSTA2, TM4SF20, PKD1L2, A1BG, PRPF19, LIPH, TMEM236, CHP2, MORN3, TRIM73, HNF1B, SLC22A9,
ZNF774, UPF1, AGMAT, RHBG, FUT2, SLC25A16, SPATA6L, UPB1, OR7D2, RASGRP3, CLDN1, PLPP2, CFHR1, OLA1P3, USP5, CLRN3, RDH16, NMTRS-TGA3-1, IGHD1-1, IGHD1-14, IGHD1-20, IGHD1-26, IGHD1-7, IGHD1OR15-1A, IGHD1OR15-1B,
IGHD2-21, IGHD4-11, IGHD4-17, IGHD4-23, IGHD4-4, IGHD4OR15-4A, IGHD4OR15-4B, IGHD5-12, IGHD5-18, IGHD5-24, IGHD5-5, IGHD5OR15-5A, IGHD5OR15-5B, IGHD6-13, IGHD6-19, IGHD6-25, IGHD6-6, IGHD7-27, IGHVIII-22-2, TRBD1, TRDD1, TRDD2, TRDD3, TRIM60P10Y, HAMP,
ALDOB, ELOCP4, NR1I3, PBX2, IGHD3OR15-3A, IGHD3OR15-3B, KIR3DX1, TSPY21P, KRTAP5-14P, ELOCP13, RASSF6, HNRNPUL1, VTN, MTND3P3, ERICH5, KIF6, CSNK1G2, YWHAEP2, PDIA2, GNB1, ZBTB8A, MTPN, EEF2, TSPY16P, MTUS1,
PTGR1, PPP6R1, BAG6, UGDH, IGHD2OR15-2A, IGHD2OR15-2B, SLC28A2, F13B, FMO3, TSPAN10, YBX1, SLC35A3, CYP2B6, SMIM31, GEMIN6, EPCAM, AOX1, GATA6, CFAP221, HSD17B13, NACC1, CRIPTOP1, CFB, GNAI2, IZUMO2,
INPPL1, ELOCP9, HNRNPL, UBTF, SLC35E3, BCL2L14, RGN, PON3, AKR7L, CDY8P, AP2M1, ZNF716, GJB1, GCKR, G6PC1, SH3BP5L, HGD, MOGAT2, TMEM105, RPS6KA5, EIF4H, FAM168B, BHMT2, ZNF665, APCS,
ANGPTL3, HPX, FABP2, ACIN1, ZNF850, HDGF, PDE4C, SBF1, CMTR1, MTND3P20, SPIRE2, NEURL4, ZNF506, TTPA, SERPINA5, PLEKHM2, SERPINA1, SSRP1, CYP2C18, PRAP1, ATP1A4, ZNF554, SH2D3A, PPP5D1P, GTF3C1
